Organism: Homo sapiens
Source: Harmonizome dataset COMPARTMENTS Curated Protein Localization Evidence Scores
Set type: cellular component
Association: protein-cellular component associations by integrating evidence from manual literature curation
Measurement: association by literature curation

Genes (9):
- PRKAB2 (protein kinase AMP-activated non-catalytic subunit beta 2)
- PRKAR2A (protein kinase cAMP-dependent type II regulatory subunit alpha)
- PRKACA (protein kinase cAMP-activated catalytic subunit alpha)
- PRKAR1A (protein kinase cAMP-dependent type I regulatory subunit alpha)
- PRKAA1 (protein kinase AMP-activated catalytic subunit alpha 1)
- PRKAG1 (protein kinase AMP-activated non-catalytic subunit gamma 1)
- PRKAG2 (protein kinase AMP-activated non-catalytic subunit gamma 2)
- PRKAB1 (protein kinase AMP-activated non-catalytic subunit beta 1)
- PRKAG3 (protein kinase AMP-activated non-catalytic subunit gamma 3)

Gene list: amp-activated protein kinase complex
A protein complex that possesses AMP-dependent protein kinase activity. (Gene Ontology, GO_0031588)
